Organism: Saccharomyces cerevisiae S288C
Source: Gene Ontology annotations
Aspect: molecular function
Evidence codes: IEA electronic annotation; IMP mutant phenotype; RCA reviewed computational analysis

Genes annotated directly (1):
- UGA2: enables, IMP PMID:11031268; IMP PMID:3888627; IEA; RCA (part of GABA shunt; occurs in cytosol; has input NAD(P)(+); has input water; has input 4-oxobutanoate)

GO term: succinate-semialdehyde dehydrogenase [NAD(P)+] activity
Catalysis of the reaction: succinate semialdehyde + NAD(P)+ + H2O = succinate + NAD(P)H + H+.
Identifier: GO:0009013
Parent terms: is a oxidoreductase activity, acting on the aldehyde or oxo group of donors, NAD or NADP as acceptor
Child terms with annotated genes: succinate-semialdehyde dehydrogenase (NAD+) activity (1); succinate-semialdehyde dehydrogenase (NADP+) activity (1)
